Set: H3K27me3 Brain Inferior Temporal Lobe
Species: Homo sapiens
Database: Enrichr library Epigenomics Roadmap HM ChIP-seq
Set type: genes marked by a histone modification in a cell type, from ChIP-seq
Resource: http://www.roadmapepigenomics.org/

Genes (725):
ABCA4, ACE, ACP5, ACSBG1, ACTA1, ACTL6B, ACTL9, ADA, ADAM12, ADAM28, ADAM30, ADAM33, ADAM8, ADAMTS16, ADAMTS20, ADAMTSL5, ADCY4, ADORA2B, AIFM3, AIM2, ALS2CL, ANGPT1, ANK1, ANKRD34B, ANKRD34C,
ANKRD55, ANO3, ANO9, ANPEP, ANXA3, APOE, ARHGAP30, ARHGEF7, ASB14, ATP10A, ATP1B2, ATP2A3, ATRNL1, B3GNT4, B3GNT5, BARHL2, BCL2L10, BCL3, BCL6B, BEST2, BHMT2, BMPR1B, BOLL, BPIFB1, BPIFB6,
BPIFC, BSX, BTG4, C1QB, C1QL3, CA8, CACHD1, CACNB4, CACNG2, CACNG5, CALCR, CAMK2B, CAMSAP3, CAPN8, CASKIN1, CASP14, CASR, CAV1, CBLN2, CCDC63, CCKBR, CCR2, CCR6, CD177, CD24,
CD276, CD300LF, CD302, CD3E, CD3G, CD70, CD72, CDC42EP5, CDH6, CDX2, CELSR1, CERKL, CFAP144, CFAP144P1, CHRM1, CHRM4, CHRNA5, CHRNA9, CHRND, CHST13, CHST15, CLDN1, CLDN11, CLDN18, CLDN3,
CLDN5, CLDN9, CLEC14A, CLIC4, CMA1, CNFN, CNGA3, CNKSR3, CNN1, CNN2, CNR1, CNTNAP5, COL11A1, COL24A1, COL25A1, COL4A5, COL4A6, COL5A2, COL6A5, COL9A2, COMP, COX6B2, CPA6, CPVL, CRABP1,
CRB3, CRISP2, CRX, CSMD1, CSPG4, CST11, CST5, CXCR1, CYB5R2, CYBRD1, CYP11A1, CYP1B1, CYP2J2, CYP4X1, CYTL1, CYYR1, DAAM2, DACH1, DACH2, DDAH1, DEFB115, DEFB128, DEFB136, DEGS2, DGKZ,
DLK1, DLX6, DMGDH, DMRTA1, DMRTA2, DMRTC2, DOCK1, DRD5, DSC2, DTX1, DUOX2, DUOXA2, E2F8, EBF2, ECHDC2, EDAR, EHHADH, EIF4E1B, ELMOD1, EMID1, EMILIN2, EOMES, EPHA3, EPHB4, EPN3,
EPO, EPS8L1, ERBB3, ERN2, EXOC6, EXPH5, F13A1, F2RL1, FAM107A, FAM184B, FAM20A, FAM3D, FBLIM1, FBLN2, FBXL16, FBXO41, FCRL3, FCRL5, FCRL6, FER1L6, FETUB, FEZF2, FGF2, FGF23, FGF4,
FHAD1, FIBIN, FLT3, FOXA2, FOXB2, FOXL2, FOXQ1, FRMD4A, FRMD4B, GABRA4, GABRD, GAL, GAL3ST4, GALNTL6, GALP, GBGT1, GCH1, GCK, GCM2, GFRA3, GIPC2, GJA3, GJB3, GJD3, GLB1L2,
GLRA1, GLT1D1, GNAL, GNAS-AS1, GNG11, GNG4, GPR149, GPR158, GPR50, GPRC5A, GPRIN3, GREB1L, GRHL2, GRIN1, GRIN2A, GRIN3B, GRM1, GRM5, GRM6, GRXCR1, GUCY1B2, GVINP1, GYPC, HAS1, HBE1,
HCRTR1, HHLA1, HLA-DQA1, HLA-DQA2, HNF4A, HOXA9, HOXC9, HRG, HRK, HS6ST3, HSPB2, HSPB8, HTR2C, HTR5A, HTR6, HTRA3, ICAM1, ICAM5, IGF2-AS, IGFBP3, IGFBP7, IGSF23, IKBKE, IL11, IL12B,
IL12RB2, IL17B, IL17F, IL1RAPL2, IL1RN, IL20RA, IL6, ILDR1, INPP4B, INSC, IQGAP2, IRS4, IRX5, ISL1, ISLR2, ISM2, ITGA11, ITGB4, ITK, ITPRIP, KALRN, KAZN, KCNE3, KCNG2, KCNH7,
KCNH8, KCNIP4, KCNJ3, KCNJ5, KCNK10, KCNK9, KCNS2, KCNV1, KIAA1755, KIF19, KIF4A, KIF4B, KIF7, KISS1, KLC3, KLF4, KLHL31, KLHL35, KLK11, KLK6, KLRG2, KRT16, KRT24, KRT33A, KRT83,
KRTAP1-1, KRTAP1-3, KRTAP1-4, KRTAP1-5, KRTAP12-2, KRTAP12-3, KRTAP2-1, KRTAP2-2, KRTAP2-3, KRTAP2-4, KRTAP3-3, KRTAP4-11, KRTAP9-2, KRTAP9-3, KRTAP9-4, KRTAP9-6, KRTAP9-7, KRTAP9-8, KRTAP9-9, KRTDAP, L1TD1, L3MBTL1, LALBA, LAMP3, LAYN,
LCE1B, LCE1C, LCE1E, LCE1F, LCE6A, LCP1, LECT2, LGSN, LHFPL3, LILRA1, LILRA2, LILRA3, LILRA4, LILRA6, LILRB1, LILRB2, LILRB5, LIN28A, LITAF, LMO3, LNX1, LOXL2, LRAT, LRFN5, LRIT1,
LRP2, LRRC18, LRRC25, LRRC31, LRRC32, LRRC61, LRRC8E, LRRN2, LSR, LYPD3, LYPD4, MCF2L, MCTP1, MEGF10, MEIS3, MEIS3P1, MEIS3P2, MFAP2, MFSD2B, MGST1, MIAT, MIR190B, MIR218-2, MIR34B, MIR369,
MIR379, MIR409, MIR410, MIR411, MIR412, MIR653, MIR708, MIR9-2HG, MIR9-3, MLPH, MMP2, MMP9, MOCOS, MOXD2P, MRGPRE, MRGPRF, MS4A5, MS4A6A, MS4A6E, MSI1, MSL3, MSL3B, MT1X, MT2A, MTUS1,
MUC5B, MXRA8, MYCN, MYO18B, MYO3A, N4BP3, NANOG, NANOGP1, NANOGP8, NDN, NEFH, NEUROG3, NKPD1, NKX1-2, NKX2-4, NMNAT2, NMUR1, NODAL, NOL4, NOTUM, NPBWR1, NPFFR2, NPM2, NPNT, NPPB,
NPTX2, NPW, NRG1, NRG3, NRK, NXNL2, NXPH2, OCA2, OLFM2, OPALIN, OPN4, OPRM1, OR10X1, OR2Y1, OR3A4P, OR4F6, OR4M1, OR4M2, OR4M2B, OR51S1, OR52L1, OR52L2P, OR5AU1, OR7A2P, OR7C1,
OR7C2, OSMR, OSR2, OTOP1, P2RX2, P2RY6, PABPC4L, PACSIN1, PADI3, PALM3, PALMD, PAMR1, PARD3, PATE1, PATL2, PAX1, PAX4, PCDH17, PCDHGA2, PCDHGB1, PCP4L1, PCSK2, PDE1C, PDE6C, PDLIM1,
PDLIM3, PERP, PIEZO2, PIK3CD, PIRT, PITPNM3, PKDREJ, PLCXD3, PLEKHG6, PLXNC1, PNMT, PNOC, PODN, PPP1R1A, PRDM1, PRDM16, PRICKLE1, PRKCG, PRKCZ, PROKR1, PROP1, PROX1, PRRX2, PRSS1, PRSS2,
PRSS3, PRSS35, PRSS36, PRSS3P2, PRSS55, PTCHD3, PTGDR, PTGS2, PTH2R, PTPN3, PTPRG, RAB38, RAD51AP2, RAMP3, RAPGEF5, RASEF, RASSF5, RBMS1, RBMS3, RBPJL, RGL3, RGS22, RGS7BP, RHOD, RIMS2,
RIMS4, RNF207, RNF212, RNF222, ROBO2, RP1L1, RPP25, RPS6KA2, RRM2, RSPO2, RTN4RL2, RTP3, RXFP3, S100A7, S100A7A, S100A7P3, SACK1B, SACK1F, SACK1G, SALL2, SCEL, SCGB1C1, SCGB1C2, SCGB3A1, SCNN1B,
SCUBE3, SEC14L3, SEC14L4, SEMA3C, SEMA3F, SEMA5B, SERPINA1, SGCZ, SH3RF2, SHANK1, SHC3, SHISA2, SHROOM2, SIGLEC14, SIGLEC5, SIM1, SIRPB1, SIRPG, SIX1, SKAP2, SKOR1, SLC12A7, SLC16A10, SLC16A5, SLC17A8,
SLC22A7, SLC26A9, SLC2A10, SLC2A14, SLC2A3, SLC30A3, SLC35F3, SLC36A2, SLC38A4, SLC40A1, SLC43A3, SLC4A3, SLC4A4, SLC5A1, SLC67A1, SLC6A12, SLC6A15, SLC6A20, SLC6A7, SLC7A13, SLC7A2, SLCO2A1, SLIT1, SLITRK3, SMAGP,
SMPDL3B, SMTN, SNCB, SNED1, SNTB1, SNX16, SNX22, SNX31, SORCS1, SOX3, SOX30, SPACA3, SPATS1, SPINT1, SPRR3, SPSB4, SRD5A2, SSTR2, ST6GALNAC5, ST8SIA4, STAB2, STAC, STK33, STYK1, SULT4A1,
SVEP1, SVIL, SYBU, SYDE1, SYNGR3, SYTL4, TACC1, TACR3, TAL2, TBX15, TBX3, TCHH, TDRD5, TERT, TET1, TEX15, TFAP2D, TGFB1, TGM5, THBS1, THBS4, TM4SF5, TMEFF2, TMEM132C, TMEM151A,
TMEM151B, TMEM215, TMEM26, TMEM51, TMEM74B, TMEM92, TNFRSF10A, TNFRSF10B, TNFRSF10C, TNFRSF10D, TNFRSF13C, TNK1, TPM1, TPM3, TRHDE, TRIM58, TRPA1, TRPC4, TRPC6, TRPM1, TRPM2, TTC22, TTLL6, TUBA8, TWIST2,
UCMA, UHRF1, UPK2, VAMP5, VAV3, VCAN, VIPR2, VRTN, VSNL1, VSTM2A, VWA5B2, WFDC10A, WFDC10B, WFDC12, WIPF3, WNK2, WNT11, WNT2, WNT3, WNT7A, WTIP, ZFPM2, ZNF503, ZNF729, ZYG11A
